Disease: amyotrophic lateral sclerosis type 24
Species: Homo sapiens
Database: Alliance of Genome Resources disease annotations
Description: An amyotrophic lateral sclerosis that is characterized by adult-onset loss of motor neurons and that has material basis in heterozygous mutation in the NEK1 gene on chromosome 4q33.
Identifier: DOID:0081378
Synonyms: ALS24; amyotrophic lateral sclerosis 24
Parent terms: is a autosomal dominant disease; is a amyotrophic lateral sclerosis
Evidence codes: IAGP association of genotype and phenotype; IEA electronic annotation

Associated genes (3):
- NEK1 (NIMA related kinase 1): implicated, IAGP | implicated via orthology, IEA based on Nek1 (Mmu)
- NEK8 (NIMA related kinase 8): implicated via orthology, IEA based on niki (Dme)
- NEK9 (NIMA related kinase 9): implicated via orthology, IEA based on niki (Dme)
